cyclin-dependent protein kinase activity
Xenopus laevis, Gene Ontology annotations

Cyclin-dependent catalysis of the phosphorylation of an amino acid residue in a protein, usually according to the reaction: a protein + ATP = a phosphoprotein + ADP.

Identifier: GO:0097472
Parent terms: is a protein kinase activity
Child terms with annotated genes: cyclin-dependent protein serine/threonine kinase activity (35)
Aspect: molecular function
Evidence codes: IEA electronic annotation; ISS sequence or structural similarity

Genes annotated directly (2):
- cdk10.L (cyclin-dependent kinase 10 L homeolog): enables, IEA
- cdk2.S (cyclin-dependent kinase 2 S homeolog): enables, ISS

Further genes annotated to more specific terms (33):
cdk1.L cdk1.S cdk11b.S cdk12.L cdk12.S cdk13.L cdk14.L cdk14.S cdk15.L cdk16.L cdk16.S cdk17.L cdk17.S cdk18.L cdk18.S cdk19.L cdk19.S cdk2.L cdk20.S cdk4.S cdk6.L cdk6.S cdk7.L cdk8.L cdk8.S
cdk9.L cdk9.S cdkl1.L cdkl1.S cdkl2.L cdkl5.L cdkl5.S mok.L
